Organism: Mus musculus
Source: miEAA, GO Annotations indirect mature

microRNAs (48):
- mmu-let-7b-5p
- mmu-let-7e-5p
- mmu-miR-10a-5p
- mmu-miR-10b-5p
- mmu-miR-1192
- mmu-miR-124-3p
- mmu-miR-1264-3p
- mmu-miR-129-5p
- mmu-miR-136-5p
- mmu-miR-139-5p
- mmu-miR-143-3p
- mmu-miR-145a-5p
- mmu-miR-181a-5p
- mmu-miR-181c-3p
- mmu-miR-1895
- mmu-miR-1955-3p
- mmu-miR-203-3p
- mmu-miR-27a-3p
- mmu-miR-27a-5p
- mmu-miR-290a-5p
- mmu-miR-292a-5p
- mmu-miR-3082-5p
- mmu-miR-3097-3p
- mmu-miR-30e-5p
- mmu-miR-3108-5p
- mmu-miR-329-3p
- mmu-miR-339-5p
- mmu-miR-340-5p
- mmu-miR-3473d
- mmu-miR-3572-3p
- mmu-miR-362-3p
- mmu-miR-362-5p
- mmu-miR-377-3p
- mmu-miR-467f
- mmu-miR-486a-5p
- mmu-miR-495-3p
- mmu-miR-509-5p
- mmu-miR-5135
- mmu-miR-539-5p
- mmu-miR-541-5p
- mmu-miR-544-5p
- mmu-miR-582-5p
- mmu-miR-669m-3p
- mmu-miR-674-5p
- mmu-miR-694
- mmu-miR-706
- mmu-miR-717
- mmu-miR-758-3p

microRNA set: cellular response to nitric oxide (GO:0071732)
